KSR2 (kinase suppressor of ras 2)
Homo sapiens, KEA3, HIPPIE library

Content: binding partners from HIPPIE

Interacting proteins (126):
ANKFY1 ATAD3B BAG2 BAG5 BLM BRAF BRCC3 BUD31 CALML5 CASP14 CDC37 CDC42BPB CDCA4 COPS6 CPSF3 CTCF CTNNB1 CYB5R3 DCAF8 DCD DNAAF10 DPCD DSC1 DSTN EIF2B5
ELAVL2 ENY2 EPC2 ERCC6 EWSR1 FAM162A FKBP5 FKBP6 FKBP8 GCDH GOLGB1 GPN1 GPN3 HNRNPH3 HNRNPL HSP90AA1 HSP90AB1 HSPA8 IFT74 ISG20L2 JAKMIP1 KCTD5 KPRP LAMA1 MAP2K1
MAP2K2 MAP3K8 MAPK1 MAPK3 METTL17 MEX3D MPP2 MRFAP1 MRPL41 MRPL48 NDUFA13 NEFM NIPBL NKX2-5 NOB1 NOL10 PABPC1P2 PDRG1 PFDN2 PFDN6 PIH1D1 PJA2 PLOD3 POLR2A POLR2E
POLR2H POLR2I POLR3A POLR3B PPP1R12A PPP5C PRKAA1 PRKAG1 PTDSS1 PTGES3 PYCR3 PYGO2 RABGGTB RAF1 RBM27 ROCK2 RPAP2 RPAP3 RSBN1L RUVBL2 S100A8 SFN SFSWAP SIRT1 SLBP
SLU7 SLX9 SPECC1 STUB1 SUGT1 TFIP11 TMEM109 TOE1 TP53 TSPYL1 URI1 USP9X UTS2 WDR48 WDR6 WIZ XRCC1 YEATS4 YIF1A YWHAB YWHAG YWHAH YWHAQ YWHAZ ZC3H4
ZNF598
